positive regulation of cell migration involved in sprouting angiogenesis (GO:0090050)
Homo sapiens, miEAA, GO Annotations indirect mature

microRNAs (426):
hsa-miR-101-5p, hsa-miR-6733-5p, hsa-miR-718, hsa-miR-936, hsa-miR-6831-5p, hsa-miR-125a-3p, hsa-miR-367-3p, hsa-miR-2278, hsa-miR-373-5p, hsa-miR-183-5p, hsa-miR-186-3p, hsa-miR-7109-3p, hsa-miR-3180-5p, hsa-miR-5694, hsa-miR-544a, hsa-miR-324-5p, hsa-miR-361-5p, hsa-miR-5008-5p, hsa-miR-1178-5p, hsa-miR-374a-5p, hsa-miR-548at-3p, hsa-miR-6749-3p, hsa-miR-623, hsa-miR-17-5p, hsa-miR-6758-5p,
hsa-miR-3927-3p, hsa-miR-1976, hsa-miR-518a-5p, hsa-miR-3913-5p, hsa-miR-5589-3p, hsa-miR-661, hsa-miR-671-5p, hsa-miR-5692c, hsa-miR-1224-3p, hsa-miR-759, hsa-miR-24-3p, hsa-miR-4719, hsa-miR-6769b-5p, hsa-miR-6853-3p, hsa-miR-371b-5p, hsa-miR-30e-3p, hsa-miR-1910-5p, hsa-miR-3976, hsa-miR-455-3p, hsa-miR-22-3p, hsa-miR-548ap-3p, hsa-miR-7-2-3p, hsa-miR-6856-5p, hsa-miR-507, hsa-miR-4725-5p,
hsa-miR-670-5p, hsa-miR-8065, hsa-miR-8485, hsa-miR-766-3p, hsa-miR-137-3p, hsa-miR-562, hsa-miR-335-5p, hsa-miR-374b-3p, hsa-miR-568, hsa-miR-152-3p, hsa-miR-892b, hsa-miR-1271-5p, hsa-miR-548as-3p, hsa-miR-199a-3p, hsa-miR-7703, hsa-miR-193b-3p, hsa-miR-6512-3p, hsa-miR-181c-3p, hsa-miR-26b-3p, hsa-miR-6720-5p, hsa-miR-199a-5p, hsa-miR-5692b, hsa-miR-6778-3p, hsa-miR-451b, hsa-miR-132-3p,
hsa-miR-762, hsa-miR-557, hsa-miR-17-3p, hsa-miR-4434, hsa-miR-4708-3p, hsa-miR-548an, hsa-miR-744-5p, hsa-miR-216a-3p, hsa-miR-107, hsa-let-7i-5p, hsa-miR-505-5p, hsa-miR-126-3p, hsa-miR-3662, hsa-miR-7845-5p, hsa-miR-4524a-5p, hsa-miR-20b-5p, hsa-miR-646, hsa-miR-6811-5p, hsa-miR-218-1-3p, hsa-miR-188-5p, hsa-miR-6849-3p, hsa-miR-4524b-5p, hsa-miR-181c-5p, hsa-miR-32-5p, hsa-miR-939-3p,
hsa-miR-1250-3p, hsa-miR-6878-3p, hsa-miR-384, hsa-miR-93-5p, hsa-miR-199b-3p, hsa-miR-4789-5p, hsa-miR-5585-5p, hsa-miR-212-5p, hsa-miR-2681-5p, hsa-miR-5008-3p, hsa-miR-4492, hsa-miR-196a-3p, hsa-miR-1178-3p, hsa-miR-6889-3p, hsa-miR-337-3p, hsa-miR-5697, hsa-miR-582-5p, hsa-miR-3119, hsa-miR-6870-3p, hsa-miR-3652, hsa-miR-6891-3p, hsa-miR-6793-5p, hsa-miR-616-5p, hsa-miR-297, hsa-miR-1305,
hsa-miR-378a-3p, hsa-miR-2054, hsa-miR-892c-5p, hsa-miR-6753-3p, hsa-miR-519d-3p, hsa-miR-140-3p, hsa-miR-328-5p, hsa-miR-1203, hsa-miR-3529-3p, hsa-miR-145-5p, hsa-miR-20a-5p, hsa-miR-6882-5p, hsa-miR-600, hsa-miR-503-5p, hsa-miR-410-3p, hsa-miR-144-3p, hsa-miR-30a-3p, hsa-miR-101-3p, hsa-miR-450a-1-3p, hsa-miR-383-5p, hsa-miR-2052, hsa-miR-149-5p, hsa-miR-552-5p, hsa-miR-106b-5p, hsa-miR-378a-5p,
hsa-miR-4643, hsa-miR-223-5p, hsa-miR-548t-3p, hsa-miR-362-3p, hsa-miR-4454, hsa-miR-589-5p, hsa-miR-1253, hsa-miR-4498, hsa-miR-6871-3p, hsa-miR-143-5p, hsa-miR-146a-5p, hsa-miR-4775, hsa-miR-16-5p, hsa-miR-548ao-5p, hsa-miR-4799-5p, hsa-miR-4307, hsa-miR-5590-5p, hsa-miR-27a-3p, hsa-miR-3685, hsa-miR-7-5p, hsa-miR-891b, hsa-miR-186-5p, hsa-miR-6838-5p, hsa-miR-329-3p, hsa-miR-615-3p,
hsa-miR-6774-5p, hsa-miR-302d-3p, hsa-miR-34b-3p, hsa-miR-29b-3p, hsa-miR-372-5p, hsa-miR-6885-3p, hsa-miR-4446-5p, hsa-miR-1-3p, hsa-miR-5195-3p, hsa-miR-577, hsa-miR-1236-3p, hsa-miR-330-3p, hsa-miR-3646, hsa-miR-302a-5p, hsa-miR-4497, hsa-miR-520a-5p, hsa-miR-218-5p, hsa-miR-4483, hsa-miR-3163, hsa-miR-4446-3p, hsa-miR-5193, hsa-miR-4659a-3p, hsa-miR-4786-3p, hsa-miR-5688, hsa-miR-31-5p,
hsa-miR-6847-3p, hsa-miR-26a-5p, hsa-miR-200b-3p, hsa-miR-6775-3p, hsa-miR-520h, hsa-miR-4754, hsa-miR-372-3p, hsa-miR-4328, hsa-miR-153-5p, hsa-miR-125a-5p, hsa-miR-103a-3p, hsa-miR-6875-5p, hsa-miR-429, hsa-miR-558, hsa-miR-6769a-5p, hsa-miR-1-5p, hsa-miR-181a-5p, hsa-miR-122-5p, hsa-miR-192-5p, hsa-miR-185-5p, hsa-miR-205-3p, hsa-miR-3671, hsa-miR-155-5p, hsa-miR-569, hsa-miR-211-5p,
hsa-miR-708-3p, hsa-miR-3681-3p, hsa-miR-3140-3p, hsa-miR-6804-5p, hsa-miR-4291, hsa-miR-6756-5p, hsa-miR-203a-3p, hsa-miR-148b-3p, hsa-miR-6734-3p, hsa-miR-1252-3p, hsa-miR-520g-3p, hsa-miR-590-3p, hsa-miR-4252, hsa-miR-3680-3p, hsa-miR-4757-5p, hsa-miR-6759-5p, hsa-miR-6813-3p, hsa-miR-95-5p, hsa-miR-1182, hsa-miR-627-3p, hsa-miR-575, hsa-miR-4516, hsa-miR-3178, hsa-miR-133a-3p, hsa-miR-92b-3p,
hsa-miR-4668-5p, hsa-miR-576-5p, hsa-miR-106a-5p, hsa-miR-3153, hsa-miR-4784, hsa-miR-152-5p, hsa-miR-3667-3p, hsa-miR-6792-3p, hsa-miR-215-5p, hsa-miR-299-3p, hsa-miR-6513-5p, hsa-miR-508-5p, hsa-miR-5003-3p, hsa-miR-9-5p, hsa-miR-5006-3p, hsa-miR-376b-3p, hsa-miR-15a-5p, hsa-miR-4793-5p, hsa-miR-379-3p, hsa-miR-128-3p, hsa-miR-764, hsa-miR-200c-3p, hsa-miR-4263, hsa-miR-25-3p, hsa-miR-5197-3p,
hsa-miR-6744-3p, hsa-miR-424-5p, hsa-miR-29c-3p, hsa-miR-4729, hsa-miR-4735-5p, hsa-miR-19a-5p, hsa-miR-595, hsa-miR-26b-5p, hsa-miR-660-3p, hsa-miR-548aa, hsa-miR-150-5p, hsa-miR-29b-1-5p, hsa-miR-6504-3p, hsa-miR-4779, hsa-miR-3135b, hsa-miR-6814-5p, hsa-miR-607, hsa-miR-3612, hsa-miR-134-5p, hsa-miR-548aw, hsa-miR-3941, hsa-miR-363-3p, hsa-miR-548p, hsa-miR-6821-3p, hsa-miR-373-3p,
hsa-miR-371a-5p, hsa-miR-146b-5p, hsa-miR-296-5p, hsa-miR-3126-5p, hsa-miR-466, hsa-miR-3934-5p, hsa-miR-7854-3p, hsa-miR-374a-3p, hsa-miR-16-1-3p, hsa-miR-656-3p, hsa-miR-15b-5p, hsa-miR-196a-5p, hsa-miR-140-5p, hsa-miR-450b-5p, hsa-miR-4670-3p, hsa-miR-4676-5p, hsa-miR-1293, hsa-miR-4448, hsa-miR-6511b-5p, hsa-miR-202-5p, hsa-miR-1277-5p, hsa-miR-147a, hsa-miR-4781-3p, hsa-miR-4755-5p, hsa-miR-195-3p,
hsa-miR-6790-3p, hsa-miR-5196-3p, hsa-miR-92a-3p, hsa-miR-3613-3p, hsa-miR-19b-1-5p, hsa-miR-221-3p, hsa-miR-527, hsa-miR-5682, hsa-miR-4691-5p, hsa-miR-497-5p, hsa-miR-1276, hsa-miR-195-5p, hsa-miR-4486, hsa-miR-6737-3p, hsa-miR-369-3p, hsa-miR-7-1-3p, hsa-miR-548ax, hsa-miR-4430, hsa-miR-126-5p, hsa-miR-3924, hsa-miR-506-5p, hsa-miR-193a-3p, hsa-miR-19b-2-5p, hsa-miR-495-3p, hsa-miR-222-5p,
hsa-miR-4789-3p, hsa-miR-363-5p, hsa-miR-124-3p, hsa-miR-182-5p, hsa-miR-548c-3p, hsa-miR-5582-5p, hsa-miR-29a-3p, hsa-miR-342-3p, hsa-miR-376a-3p, hsa-miR-141-5p, hsa-miR-567, hsa-miR-545-3p, hsa-miR-3944-5p, hsa-miR-1291, hsa-miR-942-3p, hsa-miR-206, hsa-miR-1284, hsa-miR-423-3p, hsa-miR-222-3p, hsa-let-7b-5p, hsa-miR-3691-3p, hsa-miR-320a-3p, hsa-miR-5695, hsa-miR-30a-5p, hsa-miR-30d-3p,
hsa-miR-4443, hsa-miR-4310, hsa-miR-1468-3p, hsa-miR-548ay-3p, hsa-miR-6074, hsa-miR-650, hsa-miR-6745, hsa-miR-6748-5p, hsa-miR-29a-5p, hsa-miR-4793-3p, hsa-miR-3686, hsa-miR-1265, hsa-miR-1206, hsa-miR-3150b-3p, hsa-miR-5703, hsa-miR-6072, hsa-miR-3129-5p, hsa-miR-181b-5p, hsa-miR-21-5p, hsa-miR-603, hsa-miR-6780a-3p, hsa-miR-3148, hsa-miR-6134, hsa-miR-335-3p, hsa-miR-7157-5p,
hsa-miR-598-5p, hsa-miR-5692a, hsa-miR-4721, hsa-miR-204-5p, hsa-miR-7976, hsa-miR-3935, hsa-miR-6847-5p, hsa-miR-205-5p, hsa-miR-6873-5p, hsa-miR-34a-5p, hsa-miR-5001-5p, hsa-miR-7107-3p, hsa-miR-504-5p, hsa-miR-873-5p, hsa-miR-181d-5p, hsa-miR-143-3p, hsa-miR-6766-5p, hsa-miR-525-5p, hsa-miR-6739-5p, hsa-miR-887-5p, hsa-miR-7157-3p, hsa-miR-4740-3p, hsa-miR-96-5p, hsa-miR-3122, hsa-miR-374b-5p,
hsa-miR-4659b-3p
